# mega-corpus-callosum syndrome with cerebellar hypoplasia and cortical malformations

Organism: Mus musculus
Source: Alliance of Genome Resources disease annotations
Evidence codes: IEA electronic annotation; TAS traceable author statement

A syndromic intellectual disability characterized by global developmental delay, impaired intellectual development, and characteristic brain abnormalities that has material basis in heterozygous mutation in the MAST1 gene on chromosome 19p13.13.

Associated genes (1):
- Mast1 (microtubule associated serine/threonine kinase 1): implicated via orthology, IEA based on MAST1 (Hsa) | implicated, TAS (Mast1<em1Dak>) PMID:30449657

Identifier: DOID:0111403
Synonyms: MAST1-RELATED CONDITION; MCCCHCM
Parent terms: is a autosomal dominant disease; is a syndromic intellectual disability
